Organism: Pseudomonas aeruginosa PAO1
Source: Gene Ontology annotations
Aspect: molecular function
Evidence codes: IEA electronic annotation

Genes annotated directly (1):
- pqsH: enables, IEA

GO term: 2-heptyl-3-hydroxy-4(1H)-quinolone synthase activity
Catalysis of the reaction: 2-heptyl-4-quinolone + NADH + O2 + H+ = 2-heptyl-3-hydroxy-4-quinolone + NAD + H2O.
Identifier: GO:0102164
Parent terms: is a oxidoreductase activity, acting on paired donors, with incorporation or reduction of molecular oxygen, NAD(P)H as one donor, and incorporation of one atom of oxygen
